535 min post first-cleavage Ce
Caenorhabditis elegans, WormBase development annotations

The time period encompassing the 535th minute post first cleavage at 20 Centigrade with respect to Sulston's lineage tree.

Identifier: WBls:0000646
Parent terms: is a occurrent; is a C. elegans life stage occurring during 3-fold embryo; part of 3-fold embryo Ce

Genes expressed at this stage: WBPaper00040986 (56):
cnd-1, egl-5, nhr-68, eor-1, pal-1, ceh-21, zip-8, elt-6, tbx-8, tps-2, nfyb-1, madf-10, ceh-43, cdc-5L, ceh-16, fkh-4, pgp-3, lsy-27, ceh-41, nhr-69, egl-27, glp-1, dsl-1, ceh-6, nhr-25,
nhr-171, ama-1, sup-37, dhhc-10, sdz-28, myrf-2, swsn-7, nhr-49, alr-1, pha-4, cep-1, saeg-2, lin-26, elt-1, nhr-23, C50F7.5, F21D5.9, R144.3, mnm-2, gadr-1, lin-39, ges-1, C25D7.10, rad-54.L2, rbm-26,
moe-3, attf-4, mab-5, ttx-3, die-1, unc-130
